Organism: Homo sapiens
Source: miEAA, miRPathDB GO Biological process mature

microRNAs (3):
hsa-miR-624-3p, hsa-miR-9-5p, hsa-miR-200a-3p

microRNA set: hair follicle maturation
